# Ddb1 (damage specific DNA binding protein 1)

Organism: Mus musculus
Source: ChIP-Atlas target genes
Method: ChIP-seq peaks within 1 kb of the transcription start site, averaged over public experiments; at most 1,000 genes are listed

Genes ranked by mean peak score (1000):
Slc35e3, Mdm2, Cwc22, Ndufs7, Arf6, Fmc1, Polr2a, Ilf2, H4f16, Agbl5, Csrnp2, Tcte3, Dynlt2a2, Dynlt2a3, Ermard, Gm13285, Mynn, Prmt5, Tia1, Mettl26, Eif1, Lyz2, Knl1, Srsf7, Raly,
Tob1, Tuba1b, Gm13290, Gm13289, Gm13288, Ccdc107, Rplp0, Insig1, Nabp1, Ppia, Mat2a, Lta4h, Gm13287, Rps29, Gm13275, Slc39a10, Taf4, Poldip3, Dennd6a, Klhl5, Fam53c, Ctnna3, Tmem179b, Gm13279, Gm13278,
Atf4, Polg, Slc39a13, Sptan1, Immt, Sacm1l, Gm14410, Cfap418, Ddx5, Cep95, Hsp90ab1, Braf, Taf13, Sub1, G3bp1, Gatad1, Znfx1, Fmnl3, H2-L, H2-D1, Btg2, Ulk2, Kmt5b, Ifnz, Dynll1,
2310061I04Rik, Zfp213, Smim10l1, H3f3b, Slc5a3, Mrps6, Zfp963, H4c3, Gm3636, Caprin2, Arrdc2, Arf3, Trim39, Wdr1, Plekha5, Gm13277, Tpst1, Sin3b, Cdc42, Klhl8, Calm2, Arl8a, Rab11a, Calr, Pcgf5,
Ubr3, Ulk1, Fasn, Yeats4, Otud3, Ptms, Rgl2, Plxna1, Rab33b, Srsf6, Nr4a2, Uspl1, Hip1, Ccni, 2010109A12Rik, Rabgap1, Tmsb10, Tmf1, Urgcp, Acsl1, Tcaf1, Marcksl1, Ubb, Odc1, Calm1,
Pole4, Mgat3, Drc8, Sned1, Ctnnb1, Xylt2, Jpt1, Dennd4c, Cplane1, Zfp970, Klf7, Eps8, Dynll2, H2ax, Fbxo21, Acvr1b, Slc26a2, Rnf103, Ddah2, Dnaja1, H4c18, H3c15, H3c14, H2ac19, H2ac18,
Errfi1, Pi4k2b, Peli1, Ccdc62, Zfp637, Rasa2, Nfe2l2, Ahcyl2, Pkd1, Prpf40b, Stat5b, Spindoc, Zfp644, Cacna2d1, Sod1, Nr2c2, Fbxo4, Lrrc8b, Grcc10, Cul1, Zbed4, Dhx9, Trim41, Srsf3, Snx25,
Map2k4, Lonrf1, Twsg1, Rps20, Slc61a1, Gls, Glg1, Map1lc3a, Kif21a, Vps37d, Tyro3, Tmem60, Phtf2, Mknk2, Kctd5, Pacs1, Hmgn2, H4c14, Foxo4, Synj1, Homer3, Coro1c, H2bc21, H2ac21, H2ac20,
BC005537, Pdf, Nasp, Pafah1b1, Rhoq, Rgs12, Klhl24, Adgrl1, Mrps35, Herpud1, Tigd2, Pnrc1, Litaf, Hnrnph1, Cutc, Cox15, Thumpd3, Eif4e3, Vamp5, Ogfrl1, Ttyh3, Polr3e, Tram1, Ppp6r3, Pofut1,
Pnp, Plagl2, Utp14b, Tapt1, Adgra3, Acsl3, Polg2, Eef1a1, Bltp3a, Tbc1d5, Ppm1a, Plk2, Epc1, Dcaf1, Cyrib, Mrpl12, Gng12, Rgl1, Btg1, Uhmk1, Rcn1, Rabgap1l, Hgsnat, Rab43, Mxra7,
Ldlrad3, H2-K1, Taf5, Prickle2, Magi1, Klhl23, Agk, Scai, Rab3ip, Mta2, Mmaa, Kdm2b, Tmed2, Relb, Cbfb, Map2k2, Cmip, Lrfn4, Esyt1, Wdfy3, Bag2, Usp25, Rap1b, Tcte2, Afdn,
Ywhah, Hmgb2, Gjc1, St7, Rpl3, Mbd2, Lcorl, Zscan29, Pabpc1, Oga, H3f3a, B3gnt9, Yipf4, Wtap, Tulp4, Trpc1, Septin5, Slc37a3, Sfxn2, Clk1, Arl3, Actb, Washc4, Snx6, Mllt1,
Tamalin, Rxylt1, Ptgfrn, Psmd7, Mthfsl, Vegfb, Tfdp1, Impdh2, Hibadh, Dag1, D16Ertd472e, Degs1, Chst1, Rrbp1, Cers5, Sqstm1, Dcaf10, Cpd, Zfp512b, Pygo2, Pank1, Fads2, Trim24, Rdm1, Brd1,
Fam204a, Junb, Gtf2b, Gfod1, Ddx59, Brpf3, Tbc1d20, Slc25a4, Adamts1, Arpc5, Faxc, Zfp1, Spire1, Rflnb, Pds5b, Ilrun, Bri3bp, Tuba1c, Rnaset2b, Rnaset2a, Cd2ap, Rnf34, Paqr3, Hmox1, Gpatch8,
Als2, Mphosph9, Kank2, Mtrfr, Scand1, Nucleolin, Mthfd2, Cnbd2, Pigg, Pan3, Eef2kmt, C1galt1, Atmin, Npepps, Col27a1, Cebpb, Aasdh, Sun2, Slbp, Champ1, Bach1, Arsb, Opn3, Ncoa3, Mppe1,
Akap13, Zc3h7a, Ube2q2, Snx2, Sipa1l2, Shld2, Ptpn11, Glud1, Zfp866, Erc2, Zfp318, Fhip2a, Abi2, Wsb1, Smarca5, Slc2a13, Grb14, Dmxl2, Aldh1l2, Ugdh, Ube2g1, Tfeb, Tacc1, Fbxw4, Dram1,
Zc3h15, Tmem229b, Sec61a2, Fkbp4, Tmem158, Mtcl2, Psmb3, Mindy2, Lap3, Gm527, Nedd4l, Myo5a, Kbtbd8, Irf1, Fus, Dhrs7, Dgke, Slc39a11, Pink1, Mylip, H4c17, D630045J12Rik, Cog1, Ccng2, Brsk1,
Mri1, Clmp, Slc9a1, Scoc, Pbx3, Pals2, Coprs, Zbtb46, Stip1, Rcn2, Pdia5, Mrm1, Lmnb1, Diaph1, Ttc7, Nsmf, Mafk, Hipk2, Gtpbp6, Dip2b, Anapc5, Abhd10, Ndst2, Cxcl1, Atp11a,
Aak1, Zfand5, Plcb3, Oaz1, Slc72a1, Flywch1, Egr1, Ccdc117, Timp2, Sumo2, Nherf2, Msh2, Cep43, Tlcd3a, Srsf2, Ptpn13, Ncs1, Mfsd11, Ltbp1, Irx3, Galnt7, Stmp1, Smurf1, Serinc3, Rufy3,
Pcif1, Lgals1, Itpka, Cd164, Aldh18a1, Ywhag, Vma12, Poldip2, Kiz, Fbxl21, Atp5mc3, Bltp2, Sik2, Lbh, Jpt2, H3c6, Cdkn1a, Zbtb40, Simc1, Pik3r1, Nit2, Malt1, Cuedc1, Ctsl, Csf1,
Lmbr1l, Impa2, Fubp1, Dnajb4, Dhps, Ankle2, Rap1gds1, Micall1, Gan, Cad, Aldh2, Xxylt1, Wiz, Slc38a2, Pxn, Pard6b, Mbd3, Mast2, Cep70, Plekhf2, Pja2, Focad, P4ha2, Hsdl1, Dnaaf1,
Rnf214, Resf1, Pcsk7, Lrp8, Fgfr1, Cds2, Ccdc88a, Upf3a, Rfk, Ppp3r1, Osbpl11, Dgcr6, Ccsap, Zfp869, Vps37b, Src, Rai14, Rab3gap2, Hip1r, Hacd2, Gab2, Dnajb1, Styx, Sap30, Mturn,
Zfp268, Chd4, Zfp429, Slc35b2, Rnf111, Plec, Ier3, Gmcl1, Garem1, Eci1, Capza2, Ahctf1, Agps, Rubcn, Rpl5, Nxf1, Inpp5a, Gnao1, Fyttd1, Bri3, Afg2b, Sdc4, Rsrc2, Napepld, Kntc1,
Hif1a, H2bc18, C2cd2, Spg11, Smarcd1, Slc3a2, Rps15, Pdlim7, Myo1e, Fkbp5, Fbxl13, Dnajb9, Cyth3, Csgalnact2, Cmtm4, B4galt5, Armc10, Zfp746, Zdhhc20, Wnt9a, Uap1, Tspan9, Tarbp1, Pak2, Neurl4,
Mt1, Lmo7, Fbrsl1, Ddi2, Bmp2k, Bcar3, 2810408A11Rik, Zfand4, Wdr53, Vkorc1l1, Vdr, Vdac3, Smim19, Slc20a2, Secisbp2l, Retreg2, Naf1, Fbxo45, Coq9, Cnppd1, Ciapin1, Zfp653, Tcf25, Ss18, Rtn4,
Raph1, Lrrk2, Dzip3, Coq3, Cip2a, Atl2, Acads, Ube2e3, Txndc11, Tbcc, Rmnd5a, Rac1, Pak1, Notch2, Nop14, Nfix, Grk4, Zfp248, Ypel1, Snx10, Med13, Hmgn1, H1f4, Eif5a2, Actr2,
4930453N24Rik, Orai1, Marchf9, Hmces, Agpat5, Zfp868, Trpm4, Tmem41a, Slc25a46, Sbk1, Rnf187, Rassf8, Pou6f1, Nt5c3, Iqcb1, Hsp90aa1, Heg1, Gipc1, Fam171a2, Eaf2, Cdc42se2, Angel1, Trak1, Slc12a4, Ppp4r2,
Polb, Pnpla6, Mthfd2l, Lpin2, Larp4, Gxylt1, Gsto1, Clcn4, Cdkn2aip, Tmem120b, Tmcc1, Rassf3, Plpp1, Pkn1, Myef2, Mrpl34, Glce, Gabbr1, Dgat1, Abhd8, Zbtb4, Trmt10c, Rnf10, Pskh1, Prrc2b,
Pgm2l1, Ogfr, Mta3, Slc33a2, Mcm9, Gatad2a, Fgfrl1, Ddx39a, Cox18, Tsc22d1, Tmed5, Slc30a9, Shf, Psmb10, Nolc1, Lrrc8d, Krcc1, Foxn2, Flnc, Csnk2a1, Crlf3, Ccdc18, Bnip2, Zfp11, Stmn1,
Smco4, Relt, Ppp1r12a, Phf10, Nrbp1, Got2, Fam3c, Ezh2, Dnaja4, Amdhd2, Abcb10, Zfp143, Ubxn1, Tuba1a, Ttc28, Selenop, Rbl2, Pim1, Pdss2, Nploc4, Mtap, Mkrn1, Heatr5b, Gtf2a1, Gpatch11,
Atxn7l3, Add1, Znhit1, Trp53inp2, Tpk1, Tango6, Prkar2a, Plod3, Oxr1, Man2c1, Kif7, Gorasp2, Gcsh, Cebpd, Brox, Aida, Wbp4, Stk3, Slc18a1, Ptpn9, Ppm1d, Pdcd7, Msl1, Lrig1, Ikbkb,
Hyls1, Gtf2e2, Elf1, Edem1, Dipk1a, Capn7, Atp6v1b2, Amfr, Zfp57, Tpt1, Tnrc6c, Phlpp2, Pdcd11, Lnpep, Kdm7a, Gpx1, Fam227b, Dtwd1, Copg2, Cmas, Cfap97, Atp5mk, Asns, Ankrd13a, Ahnak,
Ube2q1, Tmem123, Snapc1, Prmt9, Ppp1ccb, Ppp1cc, Pdpk1, Nudt1, Nop2, Mrm2, Lypla1, Kremen1, Ints6, Il17ra, H4c4, Gbe1, Dusp16, Ddhd2, Ckap4, Ckap2l, Xpnpep3, Tmem256, St13, Sqor, Sh3pxd2b,
Rnpep, Rasl11b, Ppp2cb, Piezo1, Nlgn2, Nckap1, Gpam, Cux1, Cnih2, Aff1, Yeats2, Rcbtb2, Phf1, Nfatc4, Necab2, Hic2, Gm2237, Crlf1, Crebrf, Zmym2, Utp18, Tmem165, Surf4, Stkld1, Sod2,
Rpe, Rest, Otud4, Mrtfb, Mbtd1, H13, Crlf2, Arhgap29, Agtpbp1, Zfp959, Zfp821, Usp33, Usf3, Peds1, Specc1l, Rp9, Mphosph6, Map3k6, Itga6, Immp2l, Erbb2, Cep295, Nhsl3, Brd7, Atp2a2,
Wtip, Vsig10, Usp34, Usp10, Stau2, Srsf9, Nfyb, Myd88, Mrpl53, Med17, Limk1, Gaa, Fxr2, Fbxo28, Pabir1, Apobec1, Ankrd50, Acaa1a, Aaas, Zfp282, Ylpm1, Tbc1d1, Slc25a15, Scyl1, Rpia,
Pus7, Pdk1, Parp16, Nsfl1c, Msi2, Me1, Lrrc24, Kmt2a, Kif16b, Dock6, Ctxn1, C030006K11Rik, Arl5a, Arhgef7, Anxa3, Uqcrc1, Stbd1, Slc23a2, Rab6a, Mcrs1, Larp1b, Lamc1, Hnrnpd, Dym, Dgcr2,
C2cd5, 2310022B05Rik, Zfp438, Srpk2, Slc20a1, Selenot, Rbm33, Rad54l2, Nipsnap2, Morn2, Hnrnpab, Hlcs, Fbxo10, Etnk1, Dhx57, C2cd2l, Tut4, Them4, Seh1l, Ric8b, Psmf1, Pced1b, Mmd, Keap1, Inpp4a,
Gm14326, Enah, Amigo2, Abhd17b, 1110059E24Rik, Spast, Socs7, Slc25a13, Rif1, Rffl, Rbpms, Ppa2, Por, Ndfip2, Mier2, Crybg3, Chchd6, Cdc7, Atrnl1, Arid3b, Zfp12, Zbtb44, Ubl3, Tpi1, Tada2a,
Spred3, Smad1, Riok2, Rfc1, Plscr4, Pheta1, Nrip1, Nectin3, Mkrn2, Lsm1, Kpna1, Kcmf1, Gstp1, Ggn, Fzd3, Epn1, Donson, Cdkn2b, Bag4, Accs, Abcc5, Zfp647, Zfp30, Wrap53, Vps36
